interleukin-17 receptor activity
Homo sapiens, Harmonizome dataset GO Molecular Function Annotations 2025

Combining with any member of the interleukin-17 family of cytokines and transmitting the signal from one side of the membrane to the other to initiate a change in cell activity. (Gene Ontology, GO_0030368)

Link: http://amigo.geneontology.org/amigo/term/GO:0030368
Set type: molecular function
Association: gene-molecular function associations from curated gene annotations
Measurement: association by literature curation

Genes (8):
- IL17RD (interleukin 17 receptor D)
- IL17RE (interleukin 17 receptor E)
- IL17RC (interleukin 17 receptor C)
- IL6ST (interleukin 6 cytokine family signal transducer)
- IL17RA (interleukin 17 receptor A)
- IL27RA (interleukin 27 receptor subunit alpha)
- IL17RB (interleukin 17 receptor B)
- IL17REL (interleukin 17 receptor E like)
